Set: PMC7461042 F2
Species: Homo sapiens
Database: Enrichr library PFOCR Pathways 2023
Study: PMC7461042
Set type: genes read from a pathway figure of a published paper
Resource: https://pfocr.wikipathways.org/

Genes (14):
- ALDOA (aldolase, fructose-bisphosphate A)
- CUL2 (cullin 2)
- EBPL (EBP like)
- EGF (epidermal growth factor)
- EPO (erythropoietin)
- GAPDH (glyceraldehyde-3-phosphate dehydrogenase)
- GAPDH-PS15
- IL6 (interleukin 6)
- LDHA (lactate dehydrogenase A)
- LORICRIN (loricrin cornified envelope precursor protein)
- TF (transferrin)
- TFRC (transferrin receptor)
- TRF
- VHL (von Hippel-Lindau tumor suppressor)
